Organism: Homo sapiens
Source: Harmonizome dataset COMPARTMENTS Text-mining Protein Localization Evidence Scores
Set type: cellular component
Association: protein-cellular component associations from automated text-mining of biomedical literature
Measurement: association by text-mining

Genes (29):
- NXF5 (nuclear RNA export factor 5)
- SRSF5 (serine and arginine rich splicing factor 5)
- NPAS4 (neuronal PAS domain protein 4)
- NXF1 (nuclear RNA export factor 1)
- XPO1 (exportin 1)
- NXF3 (nuclear RNA export factor 3)
- HERC5 (HECT and RLD domain containing E3 ubiquitin protein ligase 5)
- RPAIN (RPA interacting protein)
- KHDRBS1 (KH RNA binding domain containing, signal transduction associated 1)
- HNRNPH1 (heterogeneous nuclear ribonucleoprotein H1)
- NXT1 (nuclear transport factor 2 like export factor 1)
- C9orf72 (C9orf72-SMCR8 complex subunit)
- UBE3A (ubiquitin protein ligase E3A)
- CREBBP (CREB binding lysine acetyltransferase)
- NUP62 (nucleoporin 62)
- U2AF2 (U2 small nuclear RNA auxiliary factor 2)
- CENPV (centromere protein V)
- NUP98 (nucleoporin 98 and 96 precursor)
- NUP153 (nucleoporin 153)
- CDC25C (cell division cycle 25C)
- CREB1 (cAMP responsive element binding protein 1)
- HNRNPA1 (heterogeneous nuclear ribonucleoprotein A1)
- CD83 (CD83 molecule)
- SRSF2 (serine and arginine rich splicing factor 2)
- DDX19B (DEAD-box helicase 19B)
- FOXM1 (forkhead box M1)
- CHEK1 (checkpoint kinase 1)
- EIF4E (eukaryotic translation initiation factor 4E)
- PLK1 (polo like kinase 1)

Gene set: rna nuclear export complex
A complex which usually consists of three components, e.g. in Xenopus and yeast, the export receptor CRM1 (also known as exportin 1), the Ran protein and any RNA with a nuclear export sequence (NES). The complex acts to export RNA molecules with a NES from the nucleus through a nuclear pore. (Gene Ontology, GO_0042565)
